Organism: Homo sapiens
Source: Harmonizome dataset DISEASES Text-mining Gene-Disease Association Evidence Scores
Set type: disease
Association: gene-disease associations from automated text-mining of biomedical literature
Measurement: association by text-mining

Genes (219):
COL17A1, CD79A, COL7A1, DSG3, DST, DSG1, DSP, PPL, EVPL, ITGA6, MACF1, FN1, SRRM1, A2ML1, ITGB4, HLA-DRB1, TGM2, TGM3, LAMA3, LAMC2, TMIGD2, CGREF1, LAMB2, TPSB2, KRT3,
NID1, IVL, FLG, LAMB3, DSC1, HLA-C, PLG, C3, IL5, CD4, FRMD4B, HSPG2, MMP9, SYNE3, NCKIPSD, CFP, TNFRSF1B, HLA-DQB3, RNASE3, CCL26, HOXC8, CD44, KRT13, GALNT6, LAMC1,
LAMB4, TPSAB1, BHLHE23, ELANE, HLA-DQB1, PITPNB, PLAU, CDSN, LPP, MED10, IL1A, TGM6, DSC3, KRT14, IL2RA, HLA-DQA1, DHODH, C5AR1, CD200, HLA-DPB1, MMP10, RAB12, SELE, COL4A3, GSTA3,
GSTA2, GSTA4, MMP3, GSTA1, TNFSF13B, CMA1, SEC23A, CXCL8, KIF27, DSC2, TGFB1, PLEC, BCKDHB, FCER2, BASP1, F8, MMP7, ICAM1, TNF, C4A, FCGRT, KRT4, KITLG, DHX15, ITGA3,
SERPINH1, PKP3, PRLH, CCL17, HAND2, GALNT1, MUC16, TRAC, DGAT2L6, ITGB2, IL13, NISCH, ADAM9, F3, GOSR2, AHNAK, HSD11B1, CD40, CCL13, CERT1, TPMT, PA2G4, MPO, MMP1, FRK,
MIF, PTGER3, SEBOX, IGKV1D-42, IL4I1, VCL, WARS1, ADAM19, CCL11, LAMA5, PPP2R1B, CTSG, HDAC4, ALB, TIMP1, CCL18, CD40LG, NID2, SERPINF2, HLA-A, CTBS, GPR135, LIM2, MMP12, LORICRIN,
TRAF5, MYO9B, LCT, JUP, IL2, FCGR2B, IL1B, CFH, DPP4, FSTL1, HP, HPR, CBLIF, F2, KERA, IL10, COL4A2, CMKLR1, PEG3, GLS2, PTH, B4GALNT1, MUC7, COL4A6, MED28,
MUC5B, PTGER4, HECA, FUT2, COL4A4, COL4A1, PTGFR, PRTN3, IFNG, IFI16, P2RY2, GAST, GNG8, HLA-B, TNFRSF21, CD8A, LUM, HYLS1, TSPO, FOXP3, LAG3, TLR5, SH3BP5, ALPI, PRODH,
CD68, TIMP2, LAX1, TGM1, LAD1, SLC17A5, PCDH8, GPHA2, PSAT1, LTF, IGH, CD22, CKAP5, CD1B, CFB, DCXR, ZNF436, ITGAE, SIX1

Set: autoimmune disease of skin and connective tissue
A hypersensitivity reaction type II disease that is the abnormal functioning of the immune system that causes your immune system to produce antibodies or T cells against cells and/or tissues in the skin and connective tissue. (Human Disease Ontology, DOID_0060039)
